# epithelial cell differentiation involved in mammary gland alveolus development (GO:0061030)

Organism: Homo sapiens
Source: miEAA, GO Annotations indirect mature

microRNAs (38):
- hsa-miR-103a-3p
- hsa-miR-1179
- hsa-miR-1237-3p
- hsa-miR-124-3p
- hsa-miR-1248
- hsa-miR-1264
- hsa-miR-192-5p
- hsa-miR-199a-3p
- hsa-miR-199b-3p
- hsa-miR-215-5p
- hsa-miR-222-5p
- hsa-miR-298
- hsa-miR-3121-3p
- hsa-miR-3129-5p
- hsa-miR-3158-5p
- hsa-miR-3163
- hsa-miR-335-3p
- hsa-miR-378a-3p
- hsa-miR-4310
- hsa-miR-4418
- hsa-miR-4446-5p
- hsa-miR-4672
- hsa-miR-4761-3p
- hsa-miR-4789-5p
- hsa-miR-509-3-5p
- hsa-miR-509-5p
- hsa-miR-548az-5p
- hsa-miR-548n
- hsa-miR-548t-5p
- hsa-miR-5681a
- hsa-miR-5692a
- hsa-miR-581
- hsa-miR-6768-5p
- hsa-miR-6868-3p
- hsa-miR-7157-5p
- hsa-miR-9-5p
- hsa-miR-936
- hsa-miR-95-5p
